Neonatal Deformity
Homo sapiens, Enrichr library DisGeNET

Set type: genes associated with a disease
Resource: https://www.disgenet.org

Genes (16):
- ACVR1 (activin A receptor type 1)
- APAF1 (apoptotic peptidase activating factor 1)
- CHD7 (chromodomain helicase DNA binding protein 7)
- DYNC1I1 (dynein cytoplasmic 1 intermediate chain 1)
- ESR1 (estrogen receptor 1)
- ESR2 (estrogen receptor 2)
- FGF16 (fibroblast growth factor 16)
- IL10 (interleukin 10)
- LHX1 (LIM homeobox 1)
- NHLH1 (nescient helix-loop-helix 1)
- RET (ret proto-oncogene)
- TGIF1 (TGFB induced factor homeobox 1)
- TRAF1 (TNF receptor associated factor 1)
- ZEB2 (zinc finger E-box binding homeobox 2)
- ZIC1 (Zic family zinc finger 1)
- ZIC4 (Zic family zinc finger 4)
